Organism: Homo sapiens
Source: Harmonizome dataset GWAS Catalog SNP-Phenotype Associations
Set type: phenotype
Association: gene-phenotype associations by manual GWAS curation
Measurement: genetic association by data aggregation from genome-wide association and other genetic association studies

Genes (58):
- IL23R (interleukin 23 receptor)
- CARD9 (caspase recruitment domain family member 9)
- CARINH (colitis associated IRF1 antisense regulator of intestinal homeostasis)
- MST1 (macrophage stimulating 1)
- FCGR2A (Fc gamma receptor IIa)
- ZNF300 (zinc finger protein 300)
- INAVA (innate immunity activator)
- TNFSF15 (TNF superfamily member 15)
- PUS10 (pseudouridine synthase 10)
- MUC19 (mucin 19, oligomeric (gene/pseudogene))
- GATD3 (glutamine amidotransferase class 1 domain containing 3)
- PTPN2 (protein tyrosine phosphatase non-receptor type 2)
- ZGPAT (zinc finger CCCH-type and G-patch domain containing)
- STAT3 (signal transducer and activator of transcription 3)
- IL27 (interleukin 27)
- GPR35 (G protein-coupled receptor 35)
- CDC37 (cell division cycle 37, HSP90 cochaperone)
- ZMIZ1 (zinc finger MIZ-type containing 1)
- UBE2L3 (ubiquitin conjugating enzyme E2 L3)
- RORC (RAR related orphan receptor C)
- SMAD3 (SMAD family member 3)
- ADCY3 (adenylate cyclase 3)
- TSPAN14 (tetraspanin 14)
- PARK7 (Parkinsonism associated deglycase)
- FEN1 (flap structure-specific endonuclease 1)
- GPR65 (G protein-coupled receptor 65)
- LINC00598 (long independently transcribed non-coding RNA 598)
- HORMAD2 (HORMA domain containing 2)
- NDFIP1 (Nedd4 family interacting protein 1)
- CDKAL1 (CDKAL1 threonylcarbamoyladenosine tRNA methylthiotransferase)
- TRAF3IP2-AS1 (TRAF3IP2 antisense RNA 1)
- BLTP1 (bridge-like lipid transfer protein family member 1)
- ERAP2 (endoplasmic reticulum aminopeptidase 2)
- DENND1B (DENN domain containing 1B)
- TUBD1 (tubulin delta 1)
- CD6 (CD6 molecule)
- ZNF831 (zinc finger protein 831)
- THADA (THADA armadillo repeat containing)
- STAT4 (signal transducer and activator of transcription 4)
- RIT1 (Ras like without CAAX 1)
- MAP3K8 (mitogen-activated protein kinase kinase kinase 8)
- CRTC3 (CREB regulated transcription coactivator 3)
- BACH2 (BACH transcriptional regulator 2)
- LSP1 (lymphocyte specific protein 1)
- IL2RA (interleukin 2 receptor subunit alpha)
- NOD2 (nucleotide binding oligomerization domain containing 2)
- TM9SF4 (transmembrane 9 superfamily member 4)
- LPXN (leupaxin)
- PRKCB (protein kinase C beta)
- DNMT3B (DNA methyltransferase 3 beta)
- CD226 (CD226 molecule)
- CXCR5 (C-X-C motif chemokine receptor 5)
- HDAC7 (histone deacetylase 7)
- IPMK (inositol polyphosphate multikinase)
- DAP (death associated protein)
- DUSP16 (dual specificity phosphatase 16)
- LOC101929137
- RGS14 (regulator of G protein signaling 14)

Gene list: Inflammatory bowel disease
An intestinal disease characterized by inflammation located_in all parts of digestive tract. (Human Disease Ontology, DOID_0050589)
Link: https://www.ebi.ac.uk/gwas/search?query=Inflammatory bowel disease
